GO term: Golgi to lysosome transport
Species: Macaca mulatta
Database: Gene Ontology annotations
Description: The directed movement of substances from the Golgi to lysosomes.
Identifier: GO:0090160
Parent terms: is a Golgi to vacuole transport; is a lysosomal transport; is a cytosolic transport
Aspect: biological process
Evidence codes: IBA biological aspect of ancestor; IEA electronic annotation

Genes annotated directly (4):
- ANKFY1 (ankyrin repeat and FYVE domain containing 1): involved in, IEA; IBA
- AP4M1 (adaptor related protein complex 4 subunit mu 1): involved in, IBA; IEA
- CCDC91 (coiled-coil domain containing 91): involved in, IBA; IEA
- CLN3 (CLN3 lysosomal/endosomal transmembrane protein, battenin): involved in, IBA; IEA

Genes annotated directly: involved in, IEA (8):
EHD3, M6PR, IGF2R, LAPTM5, RBSN, SORT1, GAK, AP1G1
